Relations of Homo sapiens FBXW12 in curated interaction databases, through Pathway Commons

FBXW12 interacts with CBFB (BioGRID) [PMID 33961781]; GET4 (BioGRID) [PMID 33961781]; IL22RA1 (BioGRID) [PMID 26171402]; MAP3K7 (BioGRID) [PMID 33962073]; MINDY1 (BioGRID) [PMID 33961781]; RUNX1 (BioGRID) [PMID 33961781]; RUNX2 (BioGRID) [PMID 33961781]; RUNX3 (BioGRID) [PMID 33961781]; SKP1 (BioGRID) [PMID 26171402]; TNS2 (BioGRID) [PMID 27432908].
FBXW12 is in a complex with CUL1 (IntAct) [PMID 14681455, 15520277, 26171402]; RBX1 (IntAct) [PMID 14681455, 15520277, 26171402]; SKP1 (IntAct) [PMID 14681455, 15520277, 26171402].